Gene list: sumoylation
Species: Homo sapiens
Database: Harmonizome dataset GeneRIF Biological Term Annotations
Description: The process in which a SUMO protein (small ubiquitin-related modifier) is conjugated to a target protein via an isopeptide bond between the carboxyl terminus of SUMO with an epsilon-amino group of a lysine residue of the target protein. (Gene Ontology, GO_0016925)
Set type: biological term
Association: gene-biological term associations from literature-supported statements describing functions of genes
Measurement: association by literature curation

Genes (232):
ABCC2, AHR, AHRR, AIMP2, AKT1, ANXA1, AR, ARHGAP21, ARHGDIA, ARL13B, ARNT, ATF3, ATM, ATP2A2, ATRIP, ATXN3, ATXN7, AXIN1, BHLHE41, BLM, BUB1B, CAPN2, CASP3, CASP8AP2, CAV3,
CBX2, CBX4, CD82, CDH1, CDKN1A, CDT1, CEBPA, CENPE, CFTR, CHFR, CHUK, CLOCK, CRABP2, CTBP1, DAXX, DDB2, DELEC1, DKC1, DLX3, DNM1, DNM1L, DNMT1, DPYSL2, DTL, EGR2,
EHMT2, EIF4E, ESR1, ESR2, ETV4, ETV6, FBXW5, FLT4, FOS, FOXC1, FOXC2, FOXL2, FOXM1, GCM1, GLI1, GLI3, GRM7, GSK3B, GTF2IRD1, HDAC1, HDAC2, HDAC3, HDAC7, HDGF, HIC1,
HIF1A, HIPK2, HMG20A, HMG20B, HNF4A, HNRNPK, HSF2, HSPB1, HTT, IL1A, ING2, JUN, JUNB, KCNB1, KDM5B, KHDRBS1, KLF3, KLF4, KRAS, LMNA, LPIN1, MAF, MAF1, MAML1, MAP2K1,
MAPK14, MAPK8, MAPKAPK2, MDC1, MEF2A, MEF2C, MITF, MTA1, MYB, MYCN, NCOA1, NCOA3, NCOR1, NEWENTRY, NFATC1, NFATC2, NFE2L2, NFKB1, NIN, NKX2-5, NOP58, NPM1, NR1H4, NR3C1, NR3C2,
NRIP1, NRL, NSMCE2, PARK7, PARP1, PAX7, PAX8, PCGF2, PCGF6, PCNA, PGR, PIAS1, PIAS2, PIAS3, PIAS4, PLAG1, PLAGL2, PML, POU5F1, PPARG, PPARGC1A, PRDM1, PRDX6, PRKAB2, PRKCD,
PROX1, PSIP1, PTEN, RAD50, RAD51, RAD52, RAN, RANBP2, RANGAP1, RELB, RIGI, RNF111, RNF4, RPA1, RUVBL2, RWDD3, RXRA, SAE1, SALL4, SATB1, SCN9A, SENP1, SENP2, SENP3, SETX,
SFPQ, SIN3A, SIRT1, SKIL, SMAD4, SMC5, SMC6, SNCA, SOX10, SOX6, SOX9, SP1, SREBF1, SREBF2, SRSF1, STAR, STAT1, SUMO1, SUMO2, SUMO3, SUMO4, TAB2, TARDBP, TDG, TDP1,
TGFB1, TGFBR1, TH, TOP1, TP53, TP73, TRAF3, TRIM28, TRIM33, UBA2, UBA7, UBC, UBE2I, UIMC1, VHL, VIM, XDH, XIAP, XPO1, ZBTB16, ZBTB17, ZBTB35, ZBTB7A, ZEB2, ZFHX3,
ZHX1, ZIC3, ZMYND11, ZNF148, ZNF282, ZNF76, ZXDC
